FOXK1
Homo sapiens, Harmonizome dataset Pathway Commons Protein-Protein Interactions

forkhead box K1.  (NCBI Entrez Gene Database, 221937)

Link: http://www.ncbi.nlm.nih.gov/gene/221937
Set type: interacting protein
Association: protein-protein associations from low-throughput or high-throughput protein-protein interaction data
Measurement: association by data aggregation

Genes (847):
DRAP1, TGM3, RBBP6, HNRNPA3, HNRNPUL1, TMPO, ATAD3B, SNRPD2, HSPA6, HCFC1, PSIP1, RFC2, GSTP1, KRT78, DYNC1LI1, HNRNPA1, RUVBL2, NEK9, EP400, RCBTB1, HNRNPD, GAPDH, RPS17, ALKBH2, STK3,
RBM3, MATR3, TRAFD1, RPLP2, SYNE1, TRMT6, HSPH1, MAP7D1, CSTA, SSR4, MLF2, GTF3C6, AGO2, RPL6, EIF3B, KRT16, RBM15, TMEM33, RPS27, SNRPD3, MIF, TARS2, HNRNPR, GATAD2A, RPL7,
EXOSC2, RPL14, PI4KA, SSBP1, NIPSNAP2, ECPAS, PFN1, SIPA1L3, APTX, RPS7, SAMHD1, TIMM23, FAM53C, NIBAN1, PSMD3, PDHB, RPL17, NUP210, MRPS22, STRBP, TXN, H1-3, PPM1G, ALDH1B1, DHX8,
PPIA, NUP205, TUBB2B, DR1, AGO3, CLTCL1, ERI1, DDX17, RPL13, ATP5F1B, TUBA1A, PRPF6, KHDRBS1, CYB5R3, RBM39, SNRPG, TUBA1C, SOX9, MNDA, NPM1, SHMT1, CCT3, HSPB1, CREBBP, POLRMT,
KEAP1, RBL1, STK4, MMP2, HYOU1, HAX1, MAP1S, RCN2, PTBP1, FAR1, NME1, RPS9, HERC2, TUBB4A, ACTB, ATP1A1, CLINT1, H1-2, RECQL, WDR48, RPL12, SEC22B, IRF2, NFAT5, SDHA,
EP300, HSPA1L, SMARCA5, POLR3D, FKBP8, RPS16, DNAJB1, C1QBP, EEF1G, PHGDH, RPL23, CMSS1, GCN1, FAM117A, HSPA8, CLPP, EEF1A2, PTMA, USP24, SMARCAL1, DDX1, NONO, NF2, CCDC85C, RPL27A,
AZU1, NAP1L1, CDC42EP1, RNMT, HNRNPL, XPOT, SAFB2, RAB3GAP2, GLUD1, NEDD4, IFIH1, RPS6, KIFC1, TUBA3C, LMNA, NUP214, PPP2CA, HNRNPC, CBX1, DECR2, SLC25A11, SEC61B, RPS3A, APOBEC3C, TIA1,
BAG4, CTBP2, SIPA1L1, DNAJB11, SSR1, KRT9, METTL22, FLNC, TUBB, SNRPD1, ALB, RPS15A, ATG7, PGRMC1, RBBP7, PDXK, SLC25A6, SLC25A5, FTSJ3, RBM28, LZTS2, KRT76, TUBB2A, TROAP, C18orf32,
TRIM28, IRS4, FLG2, SNRPA1, KRT14, YLPM1, EIF5A, FANCI, POLR2H, HSPA1B, GLCCI1, RPS4Y1, CBX3, GTF2I, ZCCHC8, TUBB4B, CUL9, HNRNPAB, ERP44, EWSR1, ANKHD1, DYNLL1, TIMMDC1, KYAT3, HSD17B12,
S100A9, KRT27, PPP2R5E, GTF3C3, DYNC1H1, KRT75, RUVBL1, TRA2A, DOK1, CKB, IMMT, POLD2, RPS24, COXFA4, HNRNPM, TUFM, RHBDD2, HSPD1, PSME3, MCCC2, KHSRP, PHB1, CANX, SRSF1, GPI,
MSI2, RPL35, RPS11, GTF3C5, RPL8, MPP7, BUB3, UBA52, SEC23A, LGALS3BP, RPN2, MRPS11, POLR1C, TUBB6, RPL21, CMYA5, SRP9, SFPQ, HSPA4, SKI, ENO1, RPL31, YAE1, KDM1B, AKAP8L,
CPSF6, RPS26, CRCP, SLC25A22, DDOST, KRT5, MOV10, GPATCH4, RPL23A, SLC2A1, CCT8, DNAJC10, SRPX, SRSF4, MBD3, SERBP1, POLR2E, ZNF638, PRDX3, PRKAR1A, VDAC1, LETM1, PCMT1, SLC25A1, FASN,
PRKCI, HNRNPU, HP1BP3, CCT6A, PSMA1, METTL17, XRCC6, PPA1, REPIN1, USP7, MAGED1, WDR6, ASPH, SSRP1, BMAL1, PRPF38B, C19orf53, NUP88, SPTAN1, AIFM1, TPM1, DAZAP1, RFC3, TUBA1B, CCT2,
RBM22, U2AF1, PABPN1, NIPSNAP1, PRDX6, TMA7, XRCC5, TPR, PCBP1, RPL11, KRT71, PSMC5, IPO4, RPL22, POLB, KRT13, HSPA7, BAP1, CORO1C, CAD, PRDX1, RPS14, RASSF1, SLC16A1, AGO1,
HNRNPH2, SLC25A4, TRIM41, SSR3, MTA1, RTRAF, KRT1, CTSG, F8, NFKB1, LSM14A, RPLP1, SEC23B, KCNH2, ILF3, MGME1, HCFC2, G3BP2, SLC7A5, GABARAPL2, SYNCRIP, DLAT, PAICS, NUDT21, RFC1,
EIF5A2, HSD17B10, OSBPL8, GANAB, BEND5, ZNF516, HEATR1, LAGE3, MARS1, TCP1, SMARCC2, BANF1, MTA2, DNAJA2, HUWE1, EEF1B2, ELOC, SLC25A3, CSNK2A1, RPS8, HSP90AB2P, STAT1, POLR3C, ASXL2, HMGB1,
DNAJC9, LUC7L2, AMOT, CHTOP, RPS3, MTHFD1, DDX41, EEF2, ALG1, CNBP, ATP5F1C, G3BP1, DLST, DPM1, SRP14, YWHAB, RPS2, ENO2, HNRNPDL, RBM12B, IARS1, HSPA4L, SLC25A33, MSH3, PCNA,
IMPDH2, HSPBP1, DDB1, CTPS1, SRRM2, HNRNPK, PSMB5, TIMM13, AMPD1, AP2A1, ALYREF, DHX15, HNRNPA2B1, GDI1, FLNB, CARM1, RBM14, IPO7, LRRC47, POLR3A, RBL2, SCO2, RNPS1, RBMX, FAF2,
RPL18, H2BC21, CMAS, IRF2BP2, ATF2, PRKAR2A, POLR3B, NDUFA8, NUCLEOLIN, HNRNPA0, DOCK7, FUNDC1, IRF2BPL, UIMC1, XPO5, GRB2, AP5Z1, HSPA9, STAT2, AHCYL2, DDB2, GLO1, HACD3, GART, FN1,
MAP1LC3A, GAPVD1, EPRS1, RPL26, DIS3L2, MTHFD2, ANKRD17, TUBB1, MYCBP2, RPL3, RRP1, CPAP, RPL4, CLN6, HNRNPUL2, PARP1, MAP1A, XPO1, EMD, VASP, EEF1A1, HMGB2, ATP2A2, POLR3H, TFPI,
CSNK2A2, DARS1, EIF3I, MAGED2, YBX1, TNRC6B, TOP1, YBX3, PEF1, RCC2, AURKB, RPS20, CLPX, LTV1, MPG, FBL, RPS25, KRT2, DENND3, RFC4, SNRPF, ANAPC1, MACF1, SLC25A21, RPL29,
LIG3, AHCY, CIRBP, DGAT2L7P, MAD2L1, RBMS1, RPS23, RPTN, RAB1B, DDX20, MPDZ, RTCB, LIN7C, POU2F1, LSM2, RARS1, RBM15B, JUP, TOMM22, ARID3B, TFG, SDF4, MSL3, SRSF9, MTHFD1L,
ESYT2, MAIP1, SRSF3, MAP1B, SLC25A10, MTAP, DHX9, TRIM21, SEC61A1, NUP93, ATG3, H1-5, PPP6C, ABCD3, SAFB, SMC3, PLOD3, SRPRB, TECPR1, ACOT8, MDH2, TARDBP, PPP2R5C, RAB3GAP1, STT3A,
IPO5, ATP5F1A, MON1B, RNF169, PURA, PSMC2, PPP2R1A, TMED10, PPP1R3F, ILF2, CLTC, HMGA1, RALY, RBMXL2, SNRNP200, UBE2S, H1-4, U2AF2, ZC3H15, ATG4A, HNRNPF, VIM, GMDS, ASXL1, PRDX2,
HSP90AB1, GRWD1, DNAJA4, MYO1B, SPTBN1, SRSF7, DUS3L, STIP1, THOC2, DYNLL2, RPA2, HMGA2, DDX6, MAT2A, RPN1, ASF1A, ADRM1, PKM, RPS4X, SLC1A5, RANBP2, RPA3, RPL38, MICOS13, POFUT2,
MRPS9, HAT1, YAP1, DYRK1B, CEPT1, DSP, XPNPEP3, BAG2, ZNF326, ATP5MF, PLOD1, SATB1, AKAP11, HNRNPH1, SRSF10, ENAH, SLC3A2, STAT3, SNRPB, HSPA5, KAT8, MAP1LC3B, DDX3X, NEDD4L, SET,
SPTLC1, MSH6, SNRPC, MSH2, CCT5, COPG2, CYP2C8, SSB, RPS13, CCAR1, SNRPB2, TRMT61A, ACTBL2, FYCO1, ELAVL1, SLC25A19, SF3A1, RPS10, KRT10, POLR3E, SF3B3, HNRNPCL1, AHSA1, RNASEH1, SDF2L1,
SLC25A12, NEK1, SRRT, RPL24, PPP3CA, RFC5, IQGAP2, SUB1, HADHA, FAM91A1, MCM3, XRN2, RPS4Y2, H1-0, AGK, BAG3, TMEM160, RMC1, CFL1, TRAP1, ERH, IQSEC1, TUBB3, CAPZB, HADHB,
DLG1, TIMM50, PARP2, MRPS14, FAM117B, AP1G1, NCOA5, RPA1, HIGD1A, DNAJC7, LYZ, SLC39A7, GCDH, ANAPC7, ATP5MK, KLHL12, POLDIP2, GMPS, PDIA6, OSGEP, PRPF8, SQSTM1, UBE2L3, KRT77, TIAL1,
PLEC, SCLT1, RASSF5, FOXK2, DLD, NIN, ATG4B, GGH, KIF5B, PRPF39, IRF2BP1, USP11, PPP1CC, ZNF787, RPL5, OGT, TOMM70, HSP90AA1, HNF1A, PRMT5, ZNF207, CCT4, APOBEC3B, RAB7A, CIZ1,
HMGB3, DAP3, PABPC1, DDX5, KIAA0232, VCP, POLG, PEG10, STUB1, SRSF2, MORF4L2, TP53, LLGL1, GABARAP, PRKDC, MRPS2, PTGES3, POLG2, RB1, LONP2, TTN, COPB1, PELO, NSMAF, CCNA2,
LYPLAL1, DSG1, MAP4, ST13P4, KPNA2, XRCC1, EFTUD2, RNASE3, MRPS23, LARS1, H1-10, SLC25A13, ATP5PO, PDCD6IP, SIPA1L2, THOC6, PPP6R3, NUDT1, SEC24C, TAF15, TUBA4A, BSG, LZTR1, EIF3H, AMOTL1,
LIN7A, S100A11, SEC24B, THAP11, KRT24, CALU, GTF3C1, PCBP2, CSTB, PPP3CB, PRKACA, POLR3F, RSL1D1, ACTA2, CDKN2A, SMC4, ALDH3A2, CHD4, UBE2O, DCAF7, LSM14B, ARID3A, PNKP, SNRPE, KDELR2,
IGF2BP1, OAT, CDIPT, DNAJA1, RPLP0, H2BC1, PDCD6, PHB2, FLG, IQCB1, PALS1, TECR, ATXN10, TFAM, CCT7, GFAP, COPA, H4C6, EEF1D, FUS, RPL18A, HNRNPH3
